GO term: negative regulation of Kit signaling pathway
Species: Mus musculus
Database: Gene Ontology annotations
Description: Any process that stops, prevents or reduces the frequency, rate or extent of Kit signaling pathway.
Identifier: GO:1900235
Synonyms: down regulation of Kit signaling pathway; down regulation of stem cell factor receptor signaling pathway; down regulation of stem cell factor signaling pathway; down-regulation of Kit signaling pathway; down-regulation of stem cell factor receptor signaling pathway; down-regulation of stem cell factor signaling pathway
Parent terms: is a negative regulation of cytokine-mediated signaling pathway; is a regulation of Kit signaling pathway
Regulates: negatively regulates Kit signaling pathway
Aspect: biological process
Evidence codes: IMP mutant phenotype

Genes annotated directly (2):
- Sh2b3 (SH2B adaptor protein 3): involved in, IMP PMID:14612394
- Rabgef1 (RAB guanine nucleotide exchange factor (GEF) 1): acts upstream of or within, IMP (negatively regulates Kit signaling pathway) PMID:16533754
